GO term: Golgi to plasma membrane protein transport
Species: Arabidopsis thaliana
Database: Gene Ontology annotations
Description: The directed movement of proteins from the Golgi to the plasma membrane in transport vesicles that move from the trans-Golgi network to the plasma membrane. Golgi to plasma membrane transport precedes exocytosis.
Identifier: GO:0043001
Parent terms: is a Golgi to plasma membrane transport; is a protein transport; is a establishment of protein localization to plasma membrane; is a protein localization to plasma membrane
Aspect: biological process
Evidence codes: IBA biological aspect of ancestor; IEA electronic annotation; IMP mutant phenotype

Genes annotated directly (5):
- AT3G60860 (SEC7-like guanine nucleotide exchange family protein): acts upstream of or within, IMP PMID:29016942
- NSF (AAA-type ATPase family protein): involved in, IBA
- SYP41 (syntaxin of plants 41): involved in, IMP PMID:11739776; IEA
- SYP42 (syntaxin of plants 42): involved in, IMP PMID:11739776; IEA
- SYP43 (syntaxin of plants 43): involved in, IMP PMID:11739776; IEA
